Organism: Bos taurus
Source: Gene Ontology annotations
Aspect: biological process
Evidence codes: IBA biological aspect of ancestor; IEA electronic annotation; ISS sequence or structural similarity

Genes annotated directly (5):
- TRPC5 (transient receptor potential cation channel subfamily C member 5): involved in, ISS; IEA
- FAM162A (family with sequence similarity 162 member A): involved in, IBA
- CDK5 (cyclin dependent kinase 5): involved in, IBA
- GAPDH (glyceraldehyde-3-phosphate dehydrogenase): involved in, ISS
- MAP3K5 (mitogen-activated protein kinase kinase kinase 5): involved in, IBA

Genes annotated directly: involved in, IEA (8):
ATN1, NAE1, NGFR, NLRP1, SLC1A1, TNFRSF21, TUBA1A, VPS54

Further genes annotated to more specific terms (4):
- NR3C1 (nuclear receptor subfamily 3 group C member 1)
- FAS (Fas cell surface death receptor)
- DAXX (death domain associated protein)
- ATF2 (activating transcription factor 2)

GO term: neuron apoptotic process
Any apoptotic process in a neuron, the basic cellular unit of nervous tissue. Each neuron consists of a body, an axon, and dendrites. Their purpose is to receive, conduct, and transmit impulses in the nervous system.
Identifier: GO:0051402
Synonyms: apoptosis of neuronal cells; apoptosis of neurons; neuron programmed cell death by apoptosis; neuronal cell apoptosis; neuronal cell programmed cell death by apoptosis; programmed cell death of neuronal cells by apoptosis
Parent terms: is a apoptotic process
Child terms with annotated genes: neuron intrinsic apoptotic signaling pathway in response to oxidative stress (1); motor neuron apoptotic process (4)
